# positive regulation of type IIa hypersensitivity (GO:0001798)

Organism: Mus musculus
Source: miEAA, GO Annotations indirect mature

microRNAs (1):
mmu-miR-127-3p
